Trametes versicolor FP-101664 SS1: curated Gene Ontology annotations
Source: UniProt-GOA
Evidence codes: EXP inferred from experiment

nitrilase activity (molecular function, GO:0000257)
- nit (Arylacetonitrilase): enables, EXP PMID:31795104
